Organism: Rattus norvegicus
Source: Rat Genome Database disease ontology annotations
Evidence codes: ISO sequence orthology

Genes annotated directly (1):
- Vma12 (vacuolar ATPase assembly factor VMA12): ISO from OMIM; ISO from ClinVar PMID:25741868

Disease: congenital disorder of glycosylation type IIp
A congenital disorder of glycosylation type II that has material basis in an autosomal recessive mutation of the TMEM199 gene on chromosome 17q11.2.
Identifier: DOID:0070268
Synonyms: carbohydrate deficient glycoprotein syndrome type IIp; CDG2P; CDG IIp; CDGIIp; CDG syndrome type IIp; congenital disorder of glycosylation type 2P
Parent terms: is a congenital disorder of glycosylation type II; is a autosomal recessive disease
